GO term: protein urmylation
Species: Xenopus laevis
Database: Gene Ontology annotations
Description: Covalent attachment of the ubiquitin-like protein URM1 to another protein.
Identifier: GO:0032447
Parent terms: is a protein modification by small protein conjugation
Aspect: biological process
Evidence codes: IEA electronic annotation

Genes annotated directly (3):
- urm1.S (ubiquitin related modifier 1 S homeolog): acts upstream of or within, IEA
- ctu2.L (cytosolic thiouridylase subunit 2 L homeolog): acts upstream of or within, IEA
- ctu1.L (cytosolic thiouridylase subunit 1 L homeolog): acts upstream of or within, IEA
